Organism: Homo sapiens
Source: Harmonizome dataset GO Biological Process Annotations
Set type: biological process
Association: gene-biological process associations from curated gene annotations
Measurement: association by literature curation

Genes (40):
- ARHGAP6 (Rho GTPase activating protein 6)
- TAOK2 (TAO kinase 2)
- PLEC (plectin)
- ITGB3 (integrin subunit beta 3)
- PDPK1 (3-phosphoinositide dependent protein kinase 1)
- KRT14 (keratin 14)
- FN1 (fibronectin 1)
- LAMB3 (laminin subunit beta 3)
- LAMA3 (laminin subunit alpha 3)
- SORBS1 (sorbin and SH3 domain containing 1)
- KRT5 (keratin 5)
- LAMC1 (laminin subunit gamma 1)
- ARHGEF7 (Rho guanine nucleotide exchange factor 7)
- TLN1 (talin 1)
- ACTN1 (actinin alpha 1)
- DLC1 (DLC1 Rho GTPase activating protein)
- ITGA6 (integrin subunit alpha 6)
- THY1 (Thy-1 cell surface antigen)
- ITGA5 (integrin subunit alpha 5)
- FERMT2 (FERM domain containing kindlin 2)
- LAMC2 (laminin subunit gamma 2)
- TRIP6 (thyroid hormone receptor interactor 6)
- ACTN2 (actinin alpha 2)
- CD151 (CD151 molecule (Raph blood group))
- PTPRK (protein tyrosine phosphatase receptor type K)
- TESK2 (testis associated actin remodelling kinase 2)
- RHOD (ras homolog family member D)
- TNS1 (tensin 1)
- CTTN (cortactin)
- PTK2B (protein tyrosine kinase 2 beta)
- ITGB4 (integrin subunit beta 4)
- LAMA5 (laminin subunit alpha 5)
- ACTN3 (actinin alpha 3)
- RCC2 (regulator of chromosome condensation 2)
- WHAMM (WASP homolog associated with actin, golgi membranes and microtubules)
- PXN (paxillin)
- PIP5K1A (phosphatidylinositol-4-phosphate 5-kinase type 1 alpha)
- COL17A1 (collagen type XVII alpha 1 chain)
- BCL2 (BCL2 apoptosis regulator)
- AJUBA (ajuba LIM protein)

Gene set: cell-substrate junction assembly
The aggregation, arrangement and bonding together of a set of components to form a junction between a cell and its substrate. (Gene Ontology, GO_0007044)
Link: http://amigo.geneontology.org/amigo/term/GO:0007044
